Gene list: Stem Cell Ovary Human
Species: Homo sapiens
Database: Enrichr library CellMarker 2024
Set type: marker genes of a cell type
Resource: http://bio-bigdata.hrbmu.edu.cn/CellMarker/

Genes (15):
- CD28 (CD28 molecule)
- CD34 (CD34 molecule)
- CD44 (CD44 molecule (IN blood group))
- IL7R (interleukin 7 receptor)
- LEF1 (lymphoid enhancer binding factor 1)
- LGR5 (leucine rich repeat containing G protein-coupled receptor 5)
- LGR6 (leucine rich repeat containing G protein-coupled receptor 6)
- NANOG (Nanog homeobox)
- NT5E (5'-nucleotidase ecto)
- POU5F1 (POU class 5 homeobox 1)
- PROM1 (prominin 1)
- PTPRC (protein tyrosine phosphatase receptor type C)
- SALL4 (spalt like transcription factor 4)
- SOX2 (SRY-box transcription factor 2)
- TCF7 (transcription factor 7)
